Conus parius: curated Gene Ontology annotations
Source: UniProt-GOA
Evidence codes: EXP inferred from experiment

extracellular region (cellular component, GO:0005576)
- P0C8E1 (Conantokin-Pr2): located in, EXP PMID:17962189
- P0C8E0 (Conantokin-Pr1): located in, EXP PMID:17962189
- P0C8S5 (Alpha-conotoxin PrXA): located in, EXP PMID:17608455
- P0C8E2 (Conantokin-Pr3): located in, EXP PMID:17962189
- P0CH17 (Conotoxin pr6a): located in, EXP PMID:20570703
- P0CH15 (Conotoxin pr3a): located in, EXP PMID:20570703
- P0CH19 (Conotoxin pr6c): located in, EXP PMID:20570703
